Methanocaldococcus jannaschii DSM 2661: curated Gene Ontology annotations (part 1 of 2)
Source: UniProt-GOA
Evidence codes: EXP inferred from experiment; IDA direct assay; IMP mutant phenotype; IPI physical interaction; ISS sequence or structural similarity; NAS non-traceable author statement; TAS traceable author statement

5,6,7,8-tetrahydromethanopterin biosynthetic process (biological process, GO:1901285)
- dmrX (Dihydromethanopterin reductase (acceptor)): involved in, IDA PMID:23995635

DNA catabolic process (biological process, GO:0006308)
- cas4 (CRISPR-associated exonuclease Cas4): involved in, ISS

F420-0 metabolic process (biological process, GO:0052645)
- cofC (2-phospho-L-lactate guanylyltransferase): involved in, IDA PMID:18260642
- arfB (2-amino-5-formylamino-6-ribosylaminopyrimidin-4(3H)-one 5'-monophosphate deformylase): involved in, IDA PMID:19309161

FAD biosynthetic process (biological process, GO:0006747)
- ribL (FAD synthase): involved in, IDA PMID:20822113

FMN metabolic process (biological process, GO:0046444)
- ribL: involved in, IDA PMID:20822113

L-lysine biosynthetic process (biological process, GO:0009085)
- dapL (LL-diaminopimelate aminotransferase): involved in, ISS

L-methionine biosynthetic process (biological process, GO:0071265)
- hom (Homoserine dehydrogenase): involved in, ISS

L-threonine biosynthetic process (biological process, GO:0009088)
- hom: involved in, ISS

NADP+ biosynthetic process (biological process, GO:0006741)
- MJ0917 (Bifunctional NADP phosphatase/NAD kinase): involved in, IDA PMID:16192277

archaeosine-tRNA biosynthetic process (biological process, GO:0002927)
- arcS (Archaeosine synthase): involved in, IDA PMID:20129918

box C/D snoRNP assembly (biological process, GO:0000492)
- rpl7ae (Large ribosomal subunit protein eL8): involved in, IMP PMID:11842104

chorismate metabolic process (biological process, GO:0046417)
- aroQ (Chorismate mutase): involved in, IDA PMID:9665711

clearance of foreign intracellular DNA (biological process, GO:0044355)
- ago (Protein argonaute): involved in, IDA PMID:28319081

cobalamin biosynthetic process (biological process, GO:0009236)
- cobY (Adenosylcobinamide-phosphate guanylyltransferase): involved in, IDA PMID:19489548

coenzyme A biosynthetic process (biological process, GO:0015937)
- mfnA (L-tyrosine/L-aspartate decarboxylase): involved in, TAS PMID:24891443

coenzyme B biosynthetic process (biological process, GO:0019298)
- aksF (Homoisocitrate dehydrogenase): involved in, IDA PMID:18765671
- aksA (Homocitrate synthase AksA): involved in, IDA PMID:9665716
- leuB (3-isopropylmalate/3-methylmalate dehydrogenase): involved in, IDA PMID:10940051

coenzyme M biosynthetic process (biological process, GO:0019295)
- comE (Sulfopyruvate decarboxylase subunit beta): involved in, IDA PMID:10940029
- comD (Sulfopyruvate decarboxylase subunit alpha): involved in, IDA PMID:10940029

dTMP biosynthetic process (biological process, GO:0006231)
- MJ0757 (Thymidylate synthase): involved in, IDA PMID:10426953

iron-guanylylpyridinol cofactor biosynthetic process (biological process, GO:0160300)
- hcgC (6-carboxymethyl-5-methyl-4-hydroxypyridin-2-ol 3-C-methyltransferase HcgC): involved in, IDA PMID:27391308
- hcgB (Pyridinol guanylyltransferase HcgB): involved in, IDA PMID:24249552

methanofuran biosynthetic process (biological process, GO:2001120)
- mfnA: involved in, TAS PMID:15715981

methanopterin-containing compound biosynthetic process (biological process, GO:2001116)
- mptA (GTP cyclohydrolase MptA): involved in, IDA PMID:17497938

negative regulation of phosphate metabolic process (biological process, GO:0045936)
- MJ1009 (Phosphate-specific transport system accessory protein PhoU homolog): involved in, ISS

negative regulation of phosphate transmembrane transport (biological process, GO:2000186)
- MJ1009: involved in, ISS

pentose-phosphate shunt, non-oxidative branch (biological process, GO:0009052)
- rpiA (Ribose-5-phosphate isomerase A): involved in, IDA PMID:16237021

proteasomal protein catabolic process (biological process, GO:0010498)
- pan (Proteasome-activating nucleotidase): involved in, IDA PMID:10692374; involved in, IDA PMID:19481528; involved in, IDA PMID:10473546
- psmB (Proteasome subunit beta): involved in, IDA PMID:10692374
- psmA (Proteasome subunit alpha): involved in, IDA PMID:10692374

protein stabilization (biological process, GO:0050821)
- MJ0285 (Small heat shock protein HSP16.5): involved in, IDA (happens during cellular response to heat) PMID:15163410

protein unfolding (biological process, GO:0043335)
- pan: involved in, IDA PMID:19481528

purine nucleoside triphosphate catabolic process (biological process, GO:0009146)
- MJ0226 (dITP/XTP pyrophosphatase): involved in, IDA PMID:11452035

regulation of DNA-templated transcription (biological process, GO:0006355)
- tfs (Transcription factor S): involved in, ISS

riboflavin biosynthetic process (biological process, GO:0009231)
- arfC (2,5-diamino-6-ribosylamino-4(3H)-pyrimidinone 5'-phosphate reductase): involved in, IDA PMID:18671734; involved in, IDA PMID:16730025; involved in, IDA PMID:11889103
- arfB: involved in, IDA PMID:19309161

siroheme biosynthetic process (biological process, GO:0019354)
- MJ0140 (Putative precorrin-2 dehydrogenase): involved in, ISS

tRNA methylation (biological process, GO:0030488)
- trm4 (tRNA (cytosine(48)-C(5))-methyltransferase): involved in, IDA PMID:20600111
- trm5b (tRNA (guanine(37)-N(1))-methyltransferase Trm5b): involved in, IDA PMID:15165845
- trmY (tRNA (pseudouridine(54)-N(1))-methyltransferase): involved in, IDA PMID:22274954; involved in, IDA PMID:22274953
- trm14 (tRNA (guanine(6)-N2)-methyltransferase): involved in, IDA PMID:21693558

tRNA modification (biological process, GO:0006400)
- arcS: involved in, IDA PMID:20129918
- taw2 (tRNA(Phe) (4-demethylwyosine(37)-C(7)) aminocarboxypropyltransferase): involved in, IDA PMID:19717466

tRNA pseudouridine synthesis (biological process, GO:0031119)
- pus10 (tRNA pseudouridine synthase Pus10): involved in, IDA PMID:18952823

thiazole biosynthetic process (biological process, GO:0052837)
- thi4 (Thiamine thiazole synthase): involved in, IDA PMID:26928142

threonyl-tRNA aminoacylation (biological process, GO:0006435)
- thrS (Threonine--tRNA ligase): involved in, IDA PMID:15240874

archaeal-type flagellum (cellular component, GO:0097589)
- flaH (Archaeal flagellar ATP-binding protein FlaH): located in, ISS

box C/D methylation guide snoRNP complex (cellular component, GO:0031428)
- rpl7ae: part of, IMP PMID:11842104

catalytic complex (cellular component, GO:1902494)
- hacB (Methanogen homoaconitase small subunit): part of, IMP PMID:20170198

cell surface (cellular component, GO:0009986)
- MJ0832.1 (Probable pilin MJ0832.1): located in, ISS
- MJ1469 (Probable pilin MJ1469): located in, ISS
- MJ0835.1 (Probable pilin MJ0835.1): located in, ISS
- MJ0431 (Probable pilin MJ0431): located in, ISS
- MJ1400 (Probable pilin MJ1400): located in, ISS

cytoplasm (cellular component, GO:0005737)
- glnA (Glutamine synthetase): located in, ISS
- MJ1009: located in, ISS
- mcrB (Methyl-coenzyme M reductase I subunit beta): located in, ISS
- rpo2C (DNA-directed RNA polymerase subunit Rpo2C): located in, ISS
- glnK1 (Nitrogen regulatory protein GlnK1): located in, ISS
- mcrA (Methyl-coenzyme M reductase I subunit alpha): located in, ISS
- mcrG (Methyl-coenzyme M reductase I subunit gamma): located in, ISS
- rpo2N (DNA-directed RNA polymerase subunit Rpo2N): located in, ISS
- MJ0278 (Short-type peptidyl-prolyl cis-trans isomerase): located in, ISS
- glnK2 (Nitrogen regulatory protein GlnK2): located in, ISS
- trmJ (tRNA (cytidine-2'-O-)-methyltransferase TrmJ): located in, ISS
- MJ1494 (Proteasome-activating nucleotidase 2): located in, ISS

extracellular region (cellular component, GO:0005576)
- MJ0832.1: located in, ISS
- MJ1469: located in, ISS
- MJ0835.1: located in, ISS
- MJ0431: located in, ISS
- MJ1400: located in, ISS

pilus (cellular component, GO:0009289)
- MJ0832.1: located in, ISS
- MJ1469: located in, ISS
- MJ0835.1: located in, ISS
- MJ0431: located in, ISS
- MJ1400: located in, ISS

plasma membrane (cellular component, GO:0005886)
- atpI (A-type ATP synthase subunit I): located in, EXP PMID:12768457; located in, EXP PMID:15220347
- atpE (A-type ATP synthase subunit E): located in, EXP PMID:15220347; located in, EXP PMID:12768457
- atpC (A-type ATP synthase subunit C): located in, EXP PMID:12768457; located in, EXP PMID:15220347
- atpK (A-type ATP synthase subunit K): located in, EXP PMID:15220347; located in, EXP PMID:12768457
- atpA (A-type ATP synthase subunit A): located in, EXP PMID:12768457; located in, EXP PMID:15220347
- aglB (Dolichyl-phosphooligosaccharide-protein glycotransferase): located in, ISS
- atpD (A-type ATP synthase subunit D): located in, EXP PMID:15220347; located in, EXP PMID:12768457
- atpF (A-type ATP synthase subunit F): located in, EXP PMID:15220347; located in, EXP PMID:12768457
- atpH (A-type ATP synthase subunit H): located in, EXP PMID:12768457; located in, EXP PMID:15220347
- atpB (A-type ATP synthase subunit B): located in, EXP PMID:12768457; located in, EXP PMID:15220347

proteasome core complex, alpha-subunit complex (cellular component, GO:0019773)
- psmA: part of, IDA PMID:19481527; part of, IDA PMID:10692374

proteasome core complex, beta-subunit complex (cellular component, GO:0019774)
- psmB: part of, IDA PMID:19481527; part of, IDA PMID:10692374

proteasome-activating nucleotidase complex (cellular component, GO:0022623)
- pan: part of, IDA PMID:10692374; part of, IDA PMID:19481528; part of, IDA PMID:10473546

protein-containing complex (cellular component, GO:0032991)
- MJ0285: part of, IDA PMID:9707123

(S)-2-(5-amino-1-(5-phospho-D-ribosyl)imidazole-4-carboxamido) succinate lyase (fumarate-forming) activity (molecular function, GO:0070626)
- purB (Adenylosuccinate lyase): enables, ISS

3'-5' DNA helicase activity (molecular function, GO:0043138)
- MJ0961 (MCM-like protein MJ0961): enables, ISS
- MJECL08 (Probable helicase MJECL08): enables, ISS
- MJ0294 (ATP-dependent helicase Lhr-Core): enables, ISS
- MJ0363 (MCM-like protein MJ0363): enables, ISS
- MJ1565 (Probable helicase MJ1565): enables, ISS
- herA (Probable DNA double-strand break repair helicase HerA): enables, ISS
- MJECL13 (MCM-like protein MJECL13): enables, ISS
- MJ1489 (MCM-like protein MJ1489): enables, ISS

3,4-dihydroxy-2-butanone-4-phosphate synthase activity (molecular function, GO:0008686)
- ribB (3,4-dihydroxy-2-butanone 4-phosphate synthase): enables, EXP PMID:12200440

3-isopropylmalate dehydratase activity (molecular function, GO:0003861)
- leuD (Isopropylmalate/citramalate isomerase small subunit): enables, IMP PMID:20170198

4 iron, 4 sulfur cluster binding (molecular function, GO:0051539)
- cas4: enables, ISS
- dmrX: enables, IDA PMID:23995635

5'-3' DNA helicase activity (molecular function, GO:0043139)
- MJECL08: enables, ISS
- MJ1565: enables, ISS
- herA: enables, ISS
- MJ0942 (Probable ATP-dependent helicase MJ0942): enables, ISS

5'-3' RNA polymerase activity (molecular function, GO:0034062)
- rpo2C: enables, ISS
- rpo2N: enables, ISS

5'-deoxyadenosine deaminase activity (molecular function, GO:0090613)
- dadD (5'-deoxyadenosine deaminase): enables, EXP PMID:24375099

5'-methylthioadenosine deaminase activity (molecular function, GO:0090614)
- dadD: enables, EXP PMID:24375099

5-amino-6-(5-phosphoribosylamino)uracil reductase activity (molecular function, GO:0008703)
- arfC: NOT enables, IDA PMID:11889103

6-carboxymethyl-5-methyl-4-hydroxypyridin-2-ol 3-C-methyltransferase activity (molecular function, GO:0160302)
- hcgC: enables, IDA PMID:27391308

7,8-didemethyl-8-hydroxy-5-deazariboflavin synthase activity (molecular function, GO:0044689)
- cofG (7,8-didemethyl-8-hydroxy-5-deazariboflavin synthase): enables, IDA PMID:14593448

8-hydroxy-5-deazaflavin:NADPH oxidoreductase activity (molecular function, GO:0102261)
- fno (F420-dependent NADP reductase): enables, ISS

AMPylase activity (molecular function, GO:0070733)
- MJ0141 (Putative protein adenylyltransferase MJ0141): enables, ISS
- MJ1215 (Putative protein adenylyltransferase MJ1215): enables, ISS
- MJ0604 (Putative protein adenylyltransferase MJ0604): enables, ISS
- MJ0128 (Putative protein adenylyltransferase MJ0128): enables, ISS
- MJ1547 (Putative protein adenylyltransferase MJ1547): enables, ISS
- MJ1305 (Putative protein adenylyltransferase MJ1305): enables, ISS
- MJ0126 (Putative protein adenylyltransferase MJ0126): enables, ISS
- MJ1379 (Putative protein adenylyltransferase MJ1379): enables, ISS
- MJ0435 (Putative protein adenylyltransferase MJ0435): enables, ISS
- MJ1217 (Putative protein adenylyltransferase MJ1217): enables, ISS

ATP binding (molecular function, GO:0005524)
- ribL: enables, IDA PMID:20822113
- MJ0917: enables, IDA PMID:16192277

ATP hydrolysis activity (molecular function, GO:0016887)
- MJ0961: enables, ISS
- MJECL08: enables, ISS
- MJ0294: enables, ISS
- MJ0363: enables, ISS
- pan: enables, IDA PMID:10692374; enables, IDA PMID:10473546
- MJ1565: enables, ISS
- herA: enables, ISS
- MJ0942: enables, ISS
- MJECL13: enables, ISS
- MJ1494: enables, ISS
- MJ1489: enables, ISS

CTP binding (molecular function, GO:0002135)
- ribL: enables, IDA PMID:20822113

CTPase activity (molecular function, GO:0043273)
- pan: enables, IDA PMID:10692374; enables, IDA PMID:10473546

CoB--CoM heterodisulfide reductase activity (molecular function, GO:0051912)
- hdrA (CoB--CoM heterodisulfide reductase iron-sulfur subunit A): enables, IDA PMID:9102456

DNA endonuclease activity (molecular function, GO:0004520)
- ago: enables, IDA PMID:24442234

DNA topoisomerase type II (double strand cut, ATP-hydrolyzing) activity (molecular function, GO:0003918)
- top6A (Type 2 DNA topoisomerase 6 subunit A): enables, EXP PMID:10545127

FMN adenylyltransferase activity (molecular function, GO:0003919)
- ribL: enables, IDA PMID:20822113

FMN binding (molecular function, GO:0010181)
- ribL: enables, IDA PMID:20822113

GTP binding (molecular function, GO:0005525)
- cobY: enables, IDA PMID:19489548

GTP cyclohydrolase IV activity (molecular function, GO:0044682)
- mptA: enables, IDA PMID:17497938
- mptB (Dihydroneopterin 2',3'-cyclic phosphate phosphodiesterase): enables, IDA PMID:19746965

GTPase activity (molecular function, GO:0003924)
- pan: enables, IDA PMID:10473546

ITP diphosphatase activity (molecular function, GO:0036220)
- MJ0226: enables, IDA PMID:11452035; enables, EXP PMID:10404228

L(+)-tartrate dehydratase activity (molecular function, GO:0008730)
- MJ1294 (Putative L(+)-tartrate dehydratase subunit alpha): enables, ISS
- MJ0617 (Putative L(+)-tartrate dehydratase subunit beta): enables, ISS

L,L-diaminopimelate:2-oxoglutarate transaminase activity (molecular function, GO:0010285)
- dapL: enables, IDA PMID:20418392

L-2-hydroxycarboxylate dehydrogenase (NAD+) activity (molecular function, GO:0102443)
- mdh (L-malate dehydrogenase): enables, EXP PMID:10998181; enables, EXP PMID:19555779; enables, EXP PMID:10850983
- comC (L-sulfolactate dehydrogenase): enables, EXP PMID:11451450; enables, EXP PMID:10850983; enables, EXP PMID:15014443

L-fuculose-phosphate aldolase activity (molecular function, GO:0008738)
- fucA (L-fuculose phosphate aldolase): enables, IDA PMID:16585745; enables, IDA PMID:22418259; enables, EXP PMID:17927915

L-glutamate N-acetyltransferase activity, acting on acetyl-L-ornithine as donor (molecular function, GO:0004358)
- argJ (Glutamate N-acetyltransferase): enables, EXP PMID:10931207

L-lactate dehydrogenase (NAD+) activity (molecular function, GO:0004459)
- comC: enables, EXP PMID:11451450

L-malate dehydrogenase (NAD+) activity (molecular function, GO:0030060)
- mdh: enables, EXP PMID:10850983; enables, EXP PMID:39494471; enables, EXP PMID:19555779
- comC: enables, EXP PMID:11451450; enables, EXP PMID:10850983

L-malate dehydrogenase (NADP+) activity (molecular function, GO:0046554)
- mdh: enables, EXP PMID:10998181; enables, EXP PMID:19555779; enables, EXP PMID:10850983

L-phosphoserine phosphatase activity (molecular function, GO:0036424)
- MJ1594 (Phosphoserine phosphatase): enables, EXP PMID:11438683; enables, EXP PMID:12051918

LPPG:FO 2-phospho-L-lactate transferase activity (molecular function, GO:0043743)
- cofD (2-phospho-L-lactate transferase): enables, IDA PMID:11888293

N6-(1,2-dicarboxyethyl)AMP AMP-lyase (fumarate-forming) activity (molecular function, GO:0004018)
- purB: enables, ISS

NAD binding (molecular function, GO:0051287)
- arfC: enables, IDA PMID:11889103
- MJ0917: enables, IDA PMID:16192277

NAD+ binding (molecular function, GO:0070403)
- hom: enables, ISS

NAD+ kinase activity (molecular function, GO:0003951)
- MJ0917: enables, IDA PMID:16192277

NADP binding (molecular function, GO:0050661)
- arfC: enables, IDA PMID:18671734; enables, IDA PMID:16730025; enables, IDA PMID:11889103

NADP phosphatase activity (molecular function, GO:0019178)
- MJ0917: enables, IDA PMID:16192277

NADPH phosphatase activity (molecular function, GO:0102757)
- MJ0917: enables, EXP PMID:16192277

O-phosphoseryl-tRNA(Sec) selenium transferase activity (molecular function, GO:0098621)
- spcS (O-phosphoseryl-tRNA(Sec) selenium transferase): enables, ISS

RNA endonuclease activity (molecular function, GO:0004521)
- fttA (Transcription termination factor FttA): enables, IDA PMID:21955587

RNA exonuclease activity (molecular function, GO:0004532)
- MJ0162 (RNase J-like protein): enables, IDA PMID:21955587
- rnj (Ribonuclease J): enables, IDA PMID:21955587
